GOBP_NEGATIVE_REGULATION_OF_ALPHA_BETA_T_CELL_PROLIFERATION
Mus musculus, MSigDB 2026.2.Mm, GO biological process

negative regulation of alpha-beta T cell proliferation

Exact source: GO:0046642

Members (14):
Cd274, Zbtb7b, Xcl1, Lgals9, Cblb, Vsir, Cd44, Slc4a2, Arg2, Tnfrsf14, Itch, Tarm1, Twsg1, Btla
